Acinetobacter baumannii AYE: curated Gene Ontology annotations
Source: UniProt-GOA
Evidence codes: EXP inferred from experiment

4-hydroxyproline epimerase activity (molecular function, GO:0047580)
- ABAYE2385 (4-hydroxyproline 2-epimerase): enables, EXP PMID:24980702
